Organism: Homo sapiens
Source: Harmonizome dataset COMPARTMENTS Curated Protein Localization Evidence Scores
Set type: cellular component
Association: protein-cellular component associations by integrating evidence from manual literature curation
Measurement: association by literature curation

Genes (8):
- TOMM5 (translocase of outer mitochondrial membrane 5)
- TOMM20 (translocase of outer mitochondrial membrane 20)
- TOMM40 (translocase of outer mitochondrial membrane 40)
- TOMM7 (translocase of outer mitochondrial membrane 7)
- TOMM22 (translocase of outer mitochondrial membrane 22)
- TOMM70 (translocase of outer mitochondrial membrane 70)
- TOMM6 (translocase of outer mitochondrial membrane 6)
- TOMM20L (translocase of outer mitochondrial membrane 20 like)

Gene set: mitochondrial outer membrane translocase complex
A large complex of the mitochondrial outer membrane that mediates transport of proteins into all mitochondrial compartments. (Gene Ontology, GO_0005742)
